microRNA set: Class I MHC mediated antigen processing & presentation
Species: Homo sapiens
Database: miEAA, miRPathDB Reactome mature

microRNAs (21):
hsa-miR-653-5p hsa-miR-4473 hsa-miR-6716-5p hsa-miR-100-5p hsa-miR-423-3p hsa-miR-15a-5p hsa-miR-6126 hsa-miR-3143 hsa-miR-15b-5p hsa-miR-16-5p hsa-miR-301b-3p hsa-miR-493-3p hsa-miR-30e-5p hsa-miR-93-5p hsa-miR-4495 hsa-miR-615-3p hsa-miR-18a-5p hsa-miR-195-5p hsa-miR-30a-5p hsa-miR-30c-5p hsa-miR-491-3p
